Disease: Advanced Lung Non-Squamous Non-Small Cell Carcinoma
Species: Homo sapiens
Database: DisGeNET, all sources
UMLS: C4688308
Class: Neoplastic Process

Score 0.1 to 0.3 (1):
EGFR

Score below 0.1, mostly text-mined (9):
ALK, HGF, IGF1, IGFBP3, KRAS, MTHFR, TGFA, TTF1, TYMS
